# Acinar cells, Pancreas

Organism: Mus musculus
Source: singleCellBase
Tissue: Pancreas

Markers, PMID 30283141 (3):
- Cpa1 (carboxypeptidase A1, pancreatic)
- Ptf1a (pancreas specific transcription factor, 1a)
- Amy2b (amylase 2b)

Markers, PMID 30737258 (2):
- Rbpjl (recombination signal binding protein for immunoglobulin kappa J region-like)
- Ptf1a (pancreas specific transcription factor, 1a)

Markers, PMID 31160421 (4):
- Cpa1 (carboxypeptidase A1, pancreatic)
- Cel (carboxyl ester lipase)
- Rbpjl (recombination signal binding protein for immunoglobulin kappa J region-like)
- Ptf1a (pancreas specific transcription factor, 1a)

Markers, PMID 31412250 (9):
- Cdh1 (cadherin 1)
- Ctrb1 (chymotrypsinogen B1)
- Gcg (glucagon)
- Ins2 (insulin II)
- Neurog3 (neurogenin 3)
- Pdx1 (pancreatic and duodenal homeobox 1)
- Pnliprp1 (pancreatic lipase related protein 1)
- Sox9 (SRY (sex determining region Y)-box 9)
- Sst (somatostatin)

Markers, PMID 31412250 (14):
Cdh1, Cpa1, Ctrb1, Gcg, Ins2, Myc, Neurod1, Neurog3, Nr5a2, Pdx1, Pnliprp1, Ptf1a, Sox9, Sst

Markers, PMID 31699795 (2):
- Cpa1 (carboxypeptidase A1, pancreatic)
- Pnlip (pancreatic lipase)

Markers, PMID 31911451 (1):
Try4

Markers, PMID 32165492 (1):
Amy1

Markers, PMID 32882403 (1):
- Spink1 (serine peptidase inhibitor, Kazal type 1)

Markers, PMID 32908137 (1):
Reg

Subtypes: Acinar progenitors
Papers: Single-cell transcriptomics of 20 Mouse organs creates a Tabula Muris | Defining multistep cell fate decision pathways during pancreatic development at single-cell resolution | Comprehensive single cell mRNA profiling reveals a detailed roadmap for pancreatic endocrinogenesis | TrxG Complex Catalytic and Non-catalytic Activity Play Distinct Roles in Pancreas Progenitor Specification and Differentiation | Single-Cell RNA Sequencing Reveals Stromal Evolution into LRRC15+ Myofibroblasts as a Determinant of Patient Response to Cancer Immunotherapy
